Organism: Homo sapiens
Source: Enrichr library lncHUB lncRNA Co-Expression
Set type: genes whose expression correlates most with the named gene across public RNA-seq samples
Resource: https://amp.pharm.mssm.edu/lnchub/

Genes (100):
ANKAR, BAZ2B, TNRC6B, MYSM1, SPDYE6, ZBTB20, SPATA31G1, GCNT7, ERCC6L2, C6orf163, ZNF484, HELZ, BIRC6, MBD5, TAS2R19, TAS2R46, SHPRH, HMBOX1, ARL17A, TAS2R4, SMG1, EBLN2, GPR52, INO80D, ADAM20,
OR1L6, ETDC, TAS2R30, POU5F2, SPDYE21, ZNF141, ZNF852, SPDYE2B, PBOV1, CARF, SPIN2A, ASB14, ZNF808, C11orf65, ZNF493, ZNF506, PRSS48, TRIM13, SPDYE16, TYW5, ZNF717, ZNF619, NKTR, CENPC, TMPPE,
ANKRD44, PIKFYVE, NFAT5, SPDYE9, ASH1L, LCOR, USF3, SPDYE1, AGO3, SPDYE2, N4BP2L2, SPDYE5, ARID1B, PHC3, VPS13C, ANKRD36B, PROX2, RC3H1, ZNF782, TAS2R43, CHD9, MGA, ZNF81, RFX7, LRRC37A,
BTBD18, ZBTB37, TAS2R31, ANKRD36, TAS2R20, ZNF573, TAS2R50, MON2, MYCBP2, BDP1, UBN2, TET2, KMT2A, KCNRG, GPATCH2L, TAS2R3, KMT2C, CD160, TAS2R13, ZNF460, OCLM, TSSK4, ANKRD61, VPS13B, BLTP1

Gene list: ALKBH3-AS1
